Organism: Homo sapiens
Source: Human Protein Atlas

Genes (524):
ABCB8, ABCC11, ABCC2, ABL1, AC145212.1, ACAP1, ACIN1, ACKR2, ACRBP, ACSF3, ACSM3, ACTMAP, ADAT3, ADGRE2, AFDN, AGAP9, AGO2, AIF1L, AIMP1, AIPL1, AK2, AL354822.1, ALDH16A1, ALG12, ALG1L2,
AMDHD1, ANAPC2, ANGPT4, ANKRD23, ANKRD40CL, ANKRD60, ANKRD61, ANKZF1, ANP32B, APOBR, ARFGAP2, ARHGAP11A-SCG5, ARHGAP11B, ARNT, ASB9, ASF1B, ASPHD1, ASPSCR1, ATF6B, ATP2A1, ATP6V0A2, ATP6V0D2, B3GNT8, BAZ2A, BCAS1,
BLOC1S3, BRF1, BX004987.1, C16orf54, C16orf96, C19orf47, C1orf210, C1QTNF12, C8orf82, C9orf152, CA6, CABP4, CACFD1, CAD, CARD14, CATSPERG, CAVIN4, CBX8, CBY3, CCAR1, CCDC141, CCDC154, CCDC159, CCDC183, CCDC194,
CCDC198, CCDC22, CCL22, CCL24, CCL5, CCNL1, CD3G, CD40LG, CD79A, CD96, CDHR5, CDK11B, CDPF1, CENATAC, CENPI, CENPK, CEP104, CEP164, CHCT1, CHMP6, CHMP7, CHST3, CIROP, CKLF-CMTM1, CLASRP,
CLDN20, CLDN7, CLEC2D, CLIP2, CLK3, CMTM1, CMTM7, CNDP1, CNTRL, CNTROB, COL11A2, COL9A2, COX19, CPT1B, CRTC2, CRYBA1, CTRL, CTU1, CYLC2, CYP20A1, CYP2W1, CYTH2, DAND5, DAP3, DAZAP1,
DDX11, DDX55, DEDD, DHX38, DIDO1, DIP2A, DIP2C, DIPK2B, DNASE1, DNASE1L2, DNASE1L3, DND1, DNHD1, DNLZ, DNMT1, DOT1L, DTYMK, DUS2, EEF1AKMT3, EEF1D, EFCAB13, EHMT1, EIF5B, ELF4, ELMO3,
ELN, ELOA2, ENSG00000261717, ENSG00000283765, ENSG00000288593, ENSG00000289346, ENTR1, ERCC5, ERFL, ERVW-1, EVA1C, EXOC3L2, FAM222A, FAM50A, FAM53A, FAM90A20, FANCD2, FARP2, FASN, FBXL12, FBXL8, FCRL6, FLNB, FNBP1, FOXO3B,
FTSJ3, FUT3, G6PC1, GABRR2, GARRE1, GCN1, GCNT7, GET4, GGA1, GGN, GGTLC2, GLYCTK, GPR119, GPR174, GTF2H2, GTF3C5, GTPBP2, GTPBP6, GTSE1, H2BK1, H3C7, HAUS5, HECTD3, HEXD, HNRNPA3,
HOMEZ, HRURF, HSD17B1, HSPB9, HUS1, HYPK, IBA57, IGFALS, IGHV1-18, IK, IKBKG, IL10RB, IL18BP, IL3RA, INPP5B, IRF4, JADE2, JMJD7-PLA2G4B, KCNA7, KCNK6, KCNK7, KCNRG, KCTD19, KCTD5, KEL,
KLF15, KLRG2, KMT2C, KMT5A, KMT5C, KRI1, KRTCAP3, LAIR1, LBHD1, LBX2, LEMD2, LENEP, LENG1, LENG8, LGSN, LHPP, LILRA2, LILRB5, LIMS4, LRCH4, LRRC25, LTB4R, LTB4R2, LYN, MAP2K7,
MAP7D1, MARCHF8, MATN1, MAU2, MBD6, MCAM, MCM7, MCOLN2, MDC1, MED18, METTL22, METTL25B, MINDY1, MISFA, MLANA, MOB2, MS4A2, MTURN, MUS81, MVP, MXD3, MYH3, MYH7B, MYL5, MYO18A,
NACAD, NADSYN1, NASP, NCKAP5, NCKAP5L, NCMAP, NDOR1, NDRG1, NDUFV3, NFKB1, NGFR, NLRC4, NLRP1, NPHS1, NRF1, NSRP1, NUAK2, NUCLEOLIN, NUP210L, NUP214, NUP62, NUP98, NUTM2A, NUTM2D, NUTM2E,
NUTM2G, OGFOD2, OGFOD3, OOEP, OR1K1, OR1L4, OR1L6, OR1M1, OR2A1, OR2B11, OR4D1, OR5C1, OVCH2, OVOL3, P2RY4, P2RY8, PABPC1, PAF1, PAN2, PCBD2, PCLAF, PCNX3, PDCD11, PFKFB4, PHACTR4,
PHF2, PHKA2, PHRF1, PHYKPL, PIAS4, PKMYT1, PLCG2, PNN, POLA2, POLD1, POLH, POLRMT, POPDC2, PPCDC, PRDM14, PRICKLE4, PROCR, PRPF3, PRRC2C, PSAPL1, PTCD1, PTCRA, PTDSS2, PTGER1, PTK6,
PUF60, PVRIG, PWWP2A, PYGO2, PYHIN1, QRFP, RAB42, RAD54L2, RARS2, RASGRP4, RASSF1, RBM19, RELA, RHBDL2, RNASE10, RNF151, RNF214, RNF229, RPGRIP1, RPS6KA1, RTL8A, RTL8B, S1PR2, SAP25, SART1,
SCGB2B2, SCT, SEC14L4, SELENOV, SERPINB6, SERTAD3, SGO1, SH2D3A, SH2D6, SH3BP1, SH3BP4, SH3PXD2A, SH3PXD2B, SHROOM1, SIGLEC11, SIGLEC14, SIGLEC16, SKA1, SLC22A23, SLC25A35, SLC26A6, SLC2A8, SLC5A9, SLC66A1, SLFN12,
SLFN14, SLX1A, SLX1B, SMG9, SNRNP35, SNX29, SP140L, SPACDR, SPATA3, SPDYE17, SPDYE2, SPIB, SPN, SPNS1, SRCIN1, SRMS, SRPK3, SSC5D, SSX7, STPG3, STX10, STX16, SUMO4, SURF6, SVEP1,
SYCE2, SYNPO2L, SYVN1, SZT2, TAB1, TAF1, TAF5L, TAFAZZIN, TANC1, TAS1R3, TBC1D17, TBX6, TBXA2R, TCEAL3, TCEANC2, TCHP, TEKTIP1, TEPSIN, TEX22, THAP3, TIGIT, TK1, TLCD2, TMEM154, TMEM175,
TNFRSF13B, TP53INP1, TP53INP2, TRIM26, TRIM4, TRIM62, TRIM65, TRMT61A, TRUB2, TSPO2, TSSK6, TTC17, TUBB1, UBALD2, UCKL1, UFSP1, UNC13D, UNC5B, UNKL, UPK3BL1, UQCC3, URM1, USP19, UVSSA, VMAC,
VNN1, VWA2, WASH6P, WASHC2C, WDR70, WHAMM, WNK1, XRCC3, YJU2B, ZBTB34, ZBTB39, ZBTB48, ZBTB7B, ZC3H10, ZC3H11A, ZC3H4, ZFAND2B, ZFP41, ZGPAT, ZKSCAN1, ZNF276, ZNF319, ZNF408, ZNF414, ZNF430,
ZNF470, ZNF514, ZNF524, ZNF526, ZNF532, ZNF576, ZNF646, ZNF687, ZNF692, ZNF70, ZNF704, ZNF707, ZNF722, ZNF747, ZNF750, ZNF761, ZNF763, ZNF766, ZNF783, ZNF813, ZNF862, ZSCAN20, ZXDA, ZXDC

Gene class: Brain expression cluster 6: Non-specific - Immune response
